MYO5B (Homo sapiens): relations recorded in curated interaction databases

MYO5B interacts with ACTB (IntAct/BioGRID) [PMID 26496610]; AMOTL2 (IntAct/BioGRID) [PMID 25416956, 32296183]; ANLN (IntAct/BioGRID) [PMID 26496610, 31586073]; AR (BioGRID) [PMID 32814769]; ATOSB (IntAct/BioGRID) [PMID 32296183]; BCL2L1 (BioGRID) [PMID 27684187]; BNIP2 (IntAct/BioGRID) [PMID 25416956, 32296183]; BRAF (BioGRID) [PMID 12421765]; CALM1 (BioGRID) [PMID 33961781, 35271311]; CALM2 (BioGRID) [PMID 33961781, 35271311]; CALM3 (BioGRID) [PMID 33961781, 35271311]; CAPZA2 (IntAct/BioGRID) [PMID 26496610]; CAPZB (BioGRID) [PMID 26344197]; CASQ2 (BioGRID) [PMID 33961781]; CCDC8 (IntAct/BioGRID) [PMID 24711643, 27173435]; CD164 (IntAct) [PMID 17673908]; CDCA5 (BioGRID) [PMID 31010829]; CFTR (IntAct) [PMID 29924966]; CHEK2 (IntAct/BioGRID) [PMID 34591612]; CIC (BioGRID) [PMID 29844126]; CLIC5 (BioGRID) [PMID 33961781]; COIL (IntAct/BioGRID/HPRD) [PMID 16713569]; CTBP1 (IntAct) [PMID 31041561]; CTNNB1 (BioGRID) [PMID 27684187]; CXCL6 (BioGRID) [PMID 33961781].
MYO5B interacts with CXCR2 (BioGRID/HPRD) [PMID 15004234]; DAPK1 (IntAct/BioGRID) [PMID 32707033]; DBN1 (IntAct/BioGRID) [PMID 26496610]; DCAF8L2 (BioGRID) [PMID 33961781]; DKK3 (IntAct/BioGRID) [PMID 28514442, 33961781]; DPM2 (BioGRID) [PMID 33961781]; ECT2 (BioGRID) [PMID 31586073]; EFHC2 (IntAct/BioGRID) [PMID 32296183]; ERLEC1 (BioGRID) [PMID 33961781]; ESR2 (BioGRID) [PMID 29509190]; EVI5 (BioGRID) [PMID 26553929]; EXOC6 (BioGRID) [PMID 26553929]; FHIP1B (IntAct/BioGRID) [PMID 34882091]; FXR1 (IntAct/BioGRID) [PMID 21653829]; GABRA1 (BioGRID) [PMID 36030824]; GAGE5 (BioGRID) [PMID 33961781]; GMCL1 (IntAct/BioGRID) [PMID 32296183]; HDAC6 (BioGRID) [PMID 35676659]; IQGAP1 (IntAct/BioGRID) [PMID 26496610]; KIAA1549 (IntAct/BioGRID/HPRD) [PMID 12421765]; KIF14 (BioGRID) [PMID 31586073]; KIF23 (BioGRID) [PMID 31586073]; LIMA1 (IntAct/BioGRID) [PMID 26496610]; LRRC39 (IntAct/BioGRID) [PMID 26186194, 28514442]; LTN1 (BioGRID) [PMID 29540532].
MYO5B interacts with MALL (BioGRID) [PMID 33961781]; MAPK7 (IntAct/BioGRID) [PMID 31980649]; MEI4 (IntAct/BioGRID) [PMID 32296183]; MEOX2 (BioGRID) [PMID 32296183]; MYH9 (IntAct/BioGRID) [PMID 26496610]; MYL2 (IntAct/BioGRID) [PMID 28514442, 33961781]; MYO18A (IntAct/BioGRID) [PMID 26496610]; MYO19 (IntAct/BioGRID) [PMID 26496610]; NEURL4 (IntAct) [PMID 29426014]; PAN2 (BioGRID) [PMID 23398456]; PARP1 (BioGRID) [PMID 35013556]; PDF (IntAct/BioGRID) [PMID 27173435]; PEX19 (IntAct/BioGRID) [PMID 26186194, 28514442, 33961781]; PLEKHA4 (BioGRID) [PMID 31091453]; POLR1C (BioGRID) [PMID 21988832]; PPP1CB (IntAct/BioGRID) [PMID 26496610]; PPP6R2 (IntAct/BioGRID) [PMID 28514442, 33961781]; PTP4A3 (BioGRID) [PMID 33961781]; RAB11A (IntAct/BioGRID/HPRD) [PMID 11495908, 17507647, 17673908, 26553929, 32296183, 34079125]; RAB11B (IntAct/BioGRID/HPRD) [PMID 11408590, 17507647, 32296183]; RAB11FIP2 (BioGRID) [PMID 12393859, 16473632]; RAB25 (IntAct/BioGRID/HPRD) [PMID 11408590, 17507647, 32296183]; RAB3B (BioGRID) [PMID 26553929]; RAB8A (BioGRID) [PMID 17507647, 26553929]; RAC1 (IntAct/BioGRID) [PMID 27173435].
MYO5B interacts with RBX1 (BioGRID) [PMID 33961781]; SAAL1 (BioGRID) [PMID 33961781]; SH3BGRL (IntAct/BioGRID) [PMID 31980649, 33961781]; SHANK3 (IntAct/BioGRID) [PMID 21653829]; SKA3 (IntAct/BioGRID) [PMID 26496610]; SLITRK2 (BioGRID) [PMID 33961781]; SMAD3 (HPRD) [PMID 15527767]; SMARCA2 (IntAct/BioGRID) [PMID 21653829]; SMARCB1 (IntAct/BioGRID) [PMID 34591612]; SSH1 (IntAct/BioGRID) [PMID 27880917]; STX3 (BioGRID) [PMID 26553929]; SYNPO (IntAct/BioGRID) [PMID 26496610]; SYTL4 (BioGRID) [PMID 26553929]; TBC1D30 (BioGRID) [PMID 26553929]; TBCK (IntAct/BioGRID) [PMID 32707033]; TCF4 (IntAct/BioGRID) [PMID 25416956, 32296183]; TM9SF1 (HPRD) [PMID 11495908]; TMOD1 (IntAct/BioGRID) [PMID 26186194, 28514442, 33961781]; TMOD3 (IntAct/BioGRID) [PMID 28514442, 33961781]; TNNC1 (BioGRID) [PMID 33961781]; TP53 (BioGRID) [PMID 32807901]; TRIM25 (BioGRID) [PMID 29117863]; TRIM3 (IntAct/BioGRID) [PMID 32296183]; TRIM54 (IntAct/BioGRID) [PMID 25416956, 32296183]; TRIM67 (BioGRID) [PMID 36215168].
MYO5B interacts with UBE2V2 (BioGRID) [PMID 33961781]; ZDHHC5 (IntAct) [PMID 31402609]; ZNF585A (BioGRID) [PMID 26496610]; ZNHIT1 (IntAct/BioGRID) [PMID 32296183]; ZRANB1 (BioGRID) [PMID 35944360].
MYO5B is in a complex with ACTN4 (CORUM) [PMID 15772161]; HGS (CORUM) [PMID 15772161]; RAB11A (CORUM) [PMID 12393859]; RAB11FIP2 (CORUM) [PMID 12393859]; TRIM3 (CORUM) [PMID 15772161].